Organism: Homo sapiens
Source: Enrichr library Rare Diseases AutoRIF ARCHS4 Predictions
Set type: genes associated with a disease
Resource: https://amp.pharm.mssm.edu/geneshot/

Genes (200):
ABCD1, ABR, ACADVL, ACO2, ACP2, ACTN2, AGPAT3, AKT1, AKT1S1, ALDH4A1, AMDHD2, ANAPC2, ANXA11, AP1B1, APH1A, ARAP1, ARFGAP1, ARHGEF10L, ARHGEF11, ARL8A, ATP2A2, ATXN7L3, BAG6, BCL3, BLTP2,
BSG, CAMTA2, CAPNS1, CARM1, CDC37, CEBPB, CENPB, CHMP4B, CKMT2, CLCN7, CLPTM1, CLTB, CLUH, CMTR1, COQ8A, CORO6, CPTP, CRAT, CREG1, CTDNEP1, CTSD, CTSZ, CYP27A1, DCAF6, DLST,
DNAJC5, DNASE1L1, DNM2, DPP7, DUSP3, DVL1, EHBP1L1, EIF4G1, ERF, ESRRA, FASTK, FBRS, FBXW5, FCGRT, FHOD1, FLII, FOXO4, FURIN, FYCO1, GAA, GAK, GNB2, GRINA, GRN, HHATL,
ILRUN, INF2, INPPL1, INTS1, IRAK1, ISY1-RAB43, KIAA2013, KIF1C, KLF16, LAMP1, LDHD, LONP1, MAF1, MAFG, MAFK, MAN2B1, MAP7D1, MAPKAPK2, MFN2, MGAT1, MGAT4B, MINK1, MOGS, MYL3, MYO18A,
MYO9B, MYOM1, MYOM2, NAGLU, NAPA, NELFB, NEURL4, NFE2L1, NINJ1, NOP9, NPLOC4, NUCB1, OBSCN, OGDH, OGFR, OPTN, PACSIN2, PACSIN3, PCYT2, PDE4DIP, PDXK, PERM1, PGM1, PHRF1, PLEKHM2,
PNPLA6, POR, PPARD, PPIF, PPP1R12C, PPP1R9B, PPP6R1, PPP6R2, PRKACA, PSAP, PTGES2, PTPA, RAB1B, RAB35, RAB5C, RAPGEF1, REXO1, RNH1, RPS6KA4, RPTOR, RXRA, SBF1, SBNO2, SCAF1, SCYL1,
SDF4, SH3BP5L, SIRPA, SLC12A4, SLC15A3, SLC16A3, SLC27A4, SLC38A10, SLC41A1, SLC4A2, SLC66A2, SMG5, SNTA1, SQSTM1, STK40, STYXL2, SUPT6H, SYNPO, SZRD1, TAOK2, TBC1D9B, TCAP, TFE3, TICAM1, TMBIM1,
TMEM127, TMEM129, TMEM259, TMEM63B, TNIP1, TNNC1, TOM1, TOM1L2, TPCN1, TPD52L2, TRIP10, UNC93B1, UPF1, USF2, USP19, WBP2, WDR81, WDTC1, WI2-1896O14.1, XAB2, ZBTB47, ZDHHC5, ZNF710, ZNF865, ZSWIM8

Set: Barth syndrome
